Disease: Aplasia or Hypoplasia of Breasts and/or Nipples 2
Species: Rattus norvegicus
Database: Rat Genome Database disease ontology annotations
Identifier: DOID:9001437
Synonyms: aplasia or hypoplasia of the breasts and/or nipples-2; BNAH2; PTPRF-related condition
Parent terms: is a Amastia
Evidence codes: ISO sequence orthology

Genes annotated directly (1):
- Ptprf (protein tyrosine phosphatase, receptor type, F): ISO from OMIM; ISO from ClinVar PMID:25741868
